GO0003183 mitral valve morphogenesis
Homo sapiens, miEAA, miRWalk GO mature

microRNAs (22):
- hsa-miR-124-3p
- hsa-miR-129-2-3p
- hsa-miR-129-5p
- hsa-miR-130a-3p
- hsa-miR-130b-3p
- hsa-miR-138-5p
- hsa-miR-148a-3p
- hsa-miR-151a-5p
- hsa-miR-17-5p
- hsa-miR-186-5p
- hsa-miR-191-5p
- hsa-miR-197-3p
- hsa-miR-19b-3p
- hsa-miR-204-5p
- hsa-miR-214-3p
- hsa-miR-218-5p
- hsa-miR-30b-5p
- hsa-miR-30c-5p
- hsa-miR-335-5p
- hsa-miR-340-5p
- hsa-miR-9-5p
- hsa-miR-98-5p
